Organism: Homo sapiens
Source: Harmonizome dataset Pathway Commons Protein-Protein Interactions
Set type: interacting protein
Association: protein-protein associations from low-throughput or high-throughput protein-protein interaction data
Measurement: association by data aggregation

Genes (9):
ELAVL1, HACL1, KCTD13, LZTS2, MCHR1, NAB2, NRF1, PPP1R37, TNNT1

Gene list: ZMYND19
zinc finger, MYND-type containing 19. ZMYND19 is a MYND zinc finger domain-containing protein that binds to the C terminus of melanin-concentrating hormone receptor-1 (MCHR1; MIM 601751) (Bachner et al., 2002 [PubMed 12208518]), and to the N termini of alpha-tubulin (TUBA1; MIM 191110), and beta-tubulin (TUBB; MIM 191130) (Francke et al., 2005 [PubMed 16039987]).[supplied by OMIM, Mar 2008] (NCBI Entrez Gene Database, 116225)
Link: http://www.ncbi.nlm.nih.gov/gene/116225
